Term: ICD10:G60
Species: Homo sapiens
Database: DISEASES (Jensen lab), knowledge channel; confidence from 1 to 5

Genes annotated directly (4):
- PEX7 (peroxisomal biogenesis factor 7): confidence 5, MedlinePlus
- PHYH (phytanoyl-CoA 2-hydroxylase): confidence 5, MedlinePlus
- PRNP (prion protein (Kanno blood group)): confidence 4, AmyCo
- APCS (amyloid P component, serum): confidence 4, AmyCo
